Disease: retinopathy of prematurity
Species: Homo sapiens
Database: Alliance of Genome Resources disease annotations
Description: A bilateral retinopathy occurring in premature infants treated with excessively high concentrations of oxygen, characterized by vascular dilatation, proliferation, and tortuosity, edema, and retinal detachment, with ultimate conversion of the retina into a fibrous mass that can be seen as a dense retrolental membrane. Usually growth of the eye is arrested and may result in microophthalmia, and blindness may occur. (Dorland, 27th ed)
Identifier: DOID:13025
Synonyms: premature retinopathy; Prematurity Retinopathies; Prematurity Retinopathy; Retrolental Fibroplasia; Retrolental Fibroplasias
Parent terms: is a retinal disease; is a Premature Infant Diseases
Evidence codes: IAGP association of genotype and phenotype; IDA direct assay; IEA electronic annotation; IEP expression pattern; IMP mutant phenotype

Associated genes (33):
- ANGPT2 (angiopoietin 2): marker via orthology, IEA based on Angpt2 (Rno) | implicated via orthology, IEA based on Angpt2 (Rno)
- CCL2 (C-C motif chemokine ligand 2): implicated via orthology, IEA based on Ccl2 (Rno)
- DLL4 (delta like canonical Notch ligand 4): marker via orthology, IEA based on Dll4 (Rno)
- EFNB2 (ephrin B2): marker via orthology, IEA based on Efnb2 (Rno)
- EPHB4 (EPH receptor B4): marker via orthology, IEA based on Ephb4 (Rno)
- EPO (erythropoietin): marker via orthology, IEA based on Epo (Rno)
- EPOR (erythropoietin receptor): marker via orthology, IEA based on Epor (Rno)
- FLT1 (fms related receptor tyrosine kinase 1): marker via orthology, IEA based on Flt1 (Rno)
- GHRL (ghrelin and obestatin prepropeptide): marker via orthology, IEA based on Ghrl (Rno)
- GHSR (growth hormone secretagogue receptor): implicated via orthology, IEA based on Ghsr (Rno)
- HGF (hepatocyte growth factor): marker, IEP PMID:10751359
- HLA-B (major histocompatibility complex, class I, B): implicated, IAGP PMID:24033735
- HLA-DRB1 (major histocompatibility complex, class II, DR beta 1): implicated, IAGP PMID:24033735
- ICAM1 (intercellular adhesion molecule 1): marker via orthology, IEA based on Icam1 (Rno)
- IGF1 (insulin like growth factor 1): marker via orthology, IEA based on Igf1 (Rno) | marker, IEP PMID:20085549
- IGFBP3 (insulin like growth factor binding protein 3): marker, IEP PMID:23202391
- IHH (Indian hedgehog signaling molecule): implicated, IAGP PMID:18787502
- IL10 (interleukin 10): marker, IEP PMID:19700197
- IL1B (interleukin 1 beta): implicated via orthology, IEA based on Il1b (Rno)
- KDR (kinase insert domain receptor): marker via orthology, IEA based on Kdr (Rno) | marker, IEP PMID:18408080
- MOBP (myelin associated oligodendrocyte basic protein): marker via orthology, IEA based on Mobp (Rno)
- NDP (norrin cystine knot growth factor NDP): implicated, IAGP PMID:9152134
- NOS1 (nitric oxide synthase 1): marker via orthology, IEA based on Nos1 (Rno)
- NOS2 (nitric oxide synthase 2): marker via orthology, IEA based on Nos2 (Rno)
- NOS3 (nitric oxide synthase 3): implicated, IAGP PMID:18334945
- NOTCH1 (notch receptor 1): marker via orthology, IEA based on Notch1 (Rno)
- NTN1 (netrin 1): marker via orthology, IEA based on Ntn1 (Rno)
- PTAFR (platelet activating factor receptor): implicated via orthology, IEA based on Ptafr (Rno)
- PTGER3 (prostaglandin E receptor 3): marker via orthology, IEA based on Ptger3 (Rno)
- SERPINE1 (serpin family E member 1): marker via orthology, IEA based on Serpine1 (Rno) | implicated, IDA PMID:14638747
- SERPINF1 (serpin family F member 1): marker via orthology, IEA based on Serpinf1 (Rno) | implicated, IMP PMID:21281801
- SOD1 (superoxide dismutase 1): implicated, IAGP PMID:22958044
- VEGFA (vascular endothelial growth factor A): marker via orthology, IEA based on Vegfa (Rno) | marker, IEP PMID:10751359

Shown not to apply (1):
- IGF1 : not marker, IEP PMID:20214047
